CHEMBL383990
Homo sapiens, DSigDB

Evidence: Therapeutic Target Database

Inhibitor (5):
CHEK1 FGFR1 FLT1 KDR PDGFRB
